Organism: Homo sapiens
Source: Enrichr library PFOCR Pathways 2023
Set type: genes read from a pathway figure of a published paper
Resource: https://pfocr.wikipathways.org/

Genes (10):
BAMBI, FST, ITGAV, LAMA3, LAMC1, LAMC2, LTA, THBS1, TNF, UNG

Set: PMC6097464 SF9
Study: PMC6097464
